Organism: Caenorhabditis elegans
Source: WormEnrichr library KEGG 2019
Set type: genes taking part in a curated pathway

Genes (25):
top-3B, mus-81, wdr-48, rev-3, fcd-2, him-6, rpa-2, mlh-1, polh-1, slx-1, top-3A, polk-1, dog-1, fan-1, clk-2, rpa-1, rmh-2, rad-51, xpf-1, rev-1, F35H10.5, pms-2, fnci-1, ercc-1, rpa-4

Gene list: Fanconi anemia pathway
